3-hydroxy-3-methylglutaryl-CoA lyase deficiency
Mus musculus, Alliance of Genome Resources disease annotations

An amino acid metabolic disorder characterized by metabolic acidosis without ketonuria, hypoglycemia, and a characteristic pattern of elevated urinary organic acid metabolites, including 3-hydroxy-3-methylglutaric, 3-methylglutaric, and 3-hydroxyisovaleric acids that has material basis in homozygous or compound heterozygous mutation in the HMGCL gene on chromosome 1p36.11.

Identifier: DOID:0070541
Synonyms: 3-hydroxy 3-methyl glutaric aciduria; 3-hydroxy-3-methylglutaric aciduria; 3-hydroxy-3-methylglutaryl-coenzyme A lyase deficiency; 3-hydroxyl 3-methyl glutaric aciduria; deficiency of hydroxymethylglutaryl-CoA lyase; HMGCLD
Parent terms: is a autosomal recessive disease; is a amino acid metabolic disorder
Evidence codes: IEA electronic annotation

Associated genes (2):
- Hmgcl (3-hydroxy-3-methylglutaryl-Coenzyme A lyase): implicated via orthology, IEA based on HMGCL (Hsa), Y71G12B.10 (Cel)
- Hmgcll1 (3-hydroxymethyl-3-methylglutaryl-Coenzyme A lyase-like 1): implicated via orthology, IEA based on Y71G12B.10 (Cel)
